# Narrow Eye Opening MP:0005287

Organism: Mus musculus
Source: Enrichr library MGI Mammalian Phenotype Level 4 2024
Set type: genes associated with a phenotype
Resource: http://www.informatics.jax.org/

Genes (46):
Clec16a Thbs1 Chrna3 Rnf168 Cdo1 Foxp3 Atp11a Dlk1 Gas1 Rara Kntc1 Edaradd Ctnnb1 Fgf10 Smoc1 Idua Slc20a2 Rfxap Soat1 Ctsa Sirt1 Ikzf2 Ptpn2 Alkal2 Dsc2
Prmt3 Irx5 Grm1 Rarg Cyb561 Spns2 Rab3gap2 Ubac1 Fbxo11 Zbtb5 Rarb Eda Frmd6 Chd7 Fras1 Dmac2l Msx2 Sirt6 Scd1 Neurod2 Plekha5
